# glioblastoma proneural subtype

Organism: Drosophila melanogaster
Source: Alliance of Genome Resources disease annotations
Evidence codes: IEA electronic annotation

A glioblastoma that is characterized by IDH1 and p53 mutations and Platelet Derived Growth Factor A amplification.

Associated genes (1):
- Rbf2 (Retinoblastoma-family protein 2): marker via orthology, IEA based on RB1 (Hsa)

Identifier: DOID:0050804
Parent terms: is a glioblastoma
